Structure: future brain (part 2 of 2)
Species: Mus musculus
Database: Alliance of Genome Resources curated wild-type expression
Identifier: EMAPA:16089
Parent terms: part of neural ectoderm; part of head
Child terms with annotated genes: future brain neural fold (154); future midbrain (535); future prosencephalon (207); future hindbrain (797); prosencephalon (229); future forebrain (9173); brain ventricle (649); future brain floor plate (6); midbrain-hindbrain junction (202); future brain marginal layer (4); future brain roof plate (44); future brain ventricular layer (3178); forebrain-midbrain boundary region (1002); neuromere (282)
Aspect: anatomical structure
Further genes annotated only to more specific terms: 8719

Genes expressed here, continued:
- Mir124a-3: (TS15, RT-PCR) PMID:21770019; (TS13, RT-PCR) PMID:21770019; 1 more
- Mir130a: (TS15, RNA in situ) PMID:20558326
- Mir130b: (TS15, RNA in situ) PMID:20558326
- Mir153: (TS15, RNA in situ) PMID:26212661
- Mir16-1: (TS15, RT-PCR) PMID:21770019; (TS13, RT-PCR) PMID:21770019; 1 more
- Mir16-2: (TS15, RT-PCR) PMID:21770019; (TS13, RT-PCR) PMID:21770019; 1 more
- Mir17: (TS14, RT-PCR) PMID:21770019; (TS13, RT-PCR) PMID:21770019; 1 more
- Mir199a-1 (microRNA 199a-1): (TS14, RT-PCR) PMID:21770019; (TS13, RT-PCR) PMID:21770019; 1 more
- Mir199a-2 (microRNA 199a-2): (TS15, RT-PCR) PMID:21770019; (TS14, RT-PCR) PMID:21770019; 1 more
- Mir205hg: (TS15, RNA in situ) PMID:30982661
- Mir20a: (TS14, RT-PCR) PMID:21770019; (TS13, RT-PCR) PMID:21770019; 1 more
- Mir210: (TS13, RT-PCR) PMID:21770019; (TS14, RT-PCR) PMID:21770019; 1 more
- Mir302a: (TS14, RT-PCR) PMID:21770019; (TS15, RT-PCR) PMID:21770019; 1 more
- Mir335: (TS15, RNA in situ) PMID:24449834
- Mir370: (TS15, RNA in situ) PMID:23399934
- Mir500: (TS16, RNA in situ) PMID:16566924
- Mir503hg: (TS15, RT-PCR) PMID:36929003
- Mir762: (TS15, RT-PCR) PMID:21770019; (TS14, RT-PCR) PMID:21770019; 1 more
- Mitf: (TS16, RNA in situ) PMID:10381505
- Mki67 (antigen identified by monoclonal antibody Ki 67): (TS15, immunohistochemistry) PMID:23221804
- Mmachc: (TS14, RT-PCR) PMID:34702858
- Mmadhc: (TS14, RT-PCR) PMID:34702858
- Mpl: (TS16, RT-PCR) PMID:20667107
- Msx1: (TS13, RNA in situ) PMID:12397106; (TS15, RNA in situ) PMID:1361374; 1 more
- Msx1os: (TS15, RNA in situ) PMID:16157866
- Msx2: (TS13, RNA in situ) PMID:11807035; (TS14, RNA in situ) PMID:23425387; 2 more
- Mterf4: (TS15, RNA in situ) PMID:22214595
- Mthfd1: (TS14, RT-PCR) PMID:34702858
- Mthfd1l: (TS14, RT-PCR) PMID:34702858
- Mthfd2: (TS14, RT-PCR) PMID:34702858
- Mthfr: (TS14, RT-PCR) PMID:34702858
- Mtmr2: (TS15, RNA in situ) PMID:11867209
- Mtr: (TS14, RT-PCR) PMID:34702858
- Mtrr: (TS14, RT-PCR) PMID:34702858
- Mtus1: (TS14, RT-PCR) PMID:24288149; (TS15, RT-PCR) PMID:24288149
- Mycl: (TS15, RNA in situ) PMID:8657155
- Mycn: (TS15, knock-in reporter) PMID:24397388; (TS15, RNA in situ) PMID:24146773
- Naip1: (TS15, RNA in situ) PMID:11930148
- Nanog: (TS13, RT-PCR) PMID:20646110
- Ncam1: (TS13, immunohistochemistry) PMID:8330525; (TS15, RNA in situ) PMID:8330525; 2 more
- Nck1: (TS13, knock-in reporter) PMID:12808099
- Nck2: (TS13, knock-in reporter) PMID:12808099
- Nckipsd: (TS15, RT-PCR) PMID:28340616
- Ndn: (TS16, northern) PMID:14593116; (TS16, RNA in situ) PMID:14643685
- Ndufb11: (TS15, RNA in situ) PMID:16962385
- Nedd1: (TS16, northern) PMID:8157664
- Neil3: (TS15, RT-PCR) PMID:19426544
- Nes: (TS13, RT-PCR) PMID:19147497; (TS15, RT-PCR) PMID:19147497
- Neurod1: (TS14, RNA in situ) PMID:9102301
- Nf2: (TS15, RNA in situ) PMID:16894610; (TS13, RNA in situ) PMID:16894610
- Nfatc1 (nuclear factor of activated T cells, cytoplasmic, calcineurin dependent 1): (TS16, RNA in situ) PMID:24352425
- Nfatc2: (TS16, RNA in situ) PMID:24352425
- Nfatc3: (TS16, RNA in situ) PMID:24352425
- Nfatc4: (TS16, RNA in situ) PMID:24352425
- Nfe2l1: (TS14, RNA in situ) PMID:11025215
- Nfia: (TS14, RNA in situ) PMID:9056636
- Ngb: (TS16, RT-PCR) PMID:27542528
- Nhlh1 (nescient helix loop helix 1): (TS15, RNA in situ) PMID:11401431
- Nhlh2: (TS15, RNA in situ) PMID:24146773
- Nkx2-1: (TS12, RNA in situ) PMID:8575293; (TS13, RT-PCR) PMID:32445470; 2 more
- Nkx2-2: (TS16, RNA in situ) PMID:8575293; (TS15, RNA in situ) PMID:8575293; 3 more
- Nkx2-9: (TS15, RNA in situ) PMID:10603087; (TS15, RNA in situ) PMID:9545546; 2 more
- Nkx6-1: (TS13, RNA in situ) PMID:15652703
- Nodal (nodal growth differentiation factor): (TS16, knock-in reporter) PMID:16564040
- Nog: (TS13, RNA in situ) PMID:19393343; (TS14, RNA in situ) PMID:19393343; 1 more
- Nop2: (TS15, RNA in situ) PMID:24146773
- Nos3: (TS15, RT-PCR) PMID:29031735
- Notch1: (TS13, RNA in situ) PMID:8892234; (TS15, RNA in situ) PMID:1425352; 3 more
- Notch2: (TS15, knock-in reporter) PMID:10393120
- Notch3: (TS12, RNA in situ) PMID:8645602
- Nr2c2: (TS14, RNA in situ) PMID:9006963
- Nr2f1: (TS16, RNA in situ) PMID:7708064
- Nr2f2: (TS15, RNA in situ) PMID:24146773; (TS16, RNA in situ) PMID:7708064
- Nr4a3: (TS15, RNA in situ) PMID:13129926; (TS14, RNA in situ) PMID:13129926
- Nr5a1: (TS15, RT-PCR) PMID:19147497; (TS13, RT-PCR) PMID:19147497
- Nr6a1: (TS15, RNA in situ) PMID:9323461; (TS12, RNA in situ) PMID:16530751; 1 more
- Nsmce3: (TS16, northern) PMID:14593116
- Ntrk2: (TS14, RT-PCR) PMID:12798291
- Nxn: (TS15, RNA in situ) PMID:9119370
- Ociad1: (TS13, immunohistochemistry) PMID:12889067
- Olfm1: (TS16, RNA in situ) PMID:12385760; (TS11, RNA in situ) PMID:12385760
- Olig2: (TS15, RNA in situ) PMID:12466855
- Onecut2: (TS15, RNA in situ) PMID:12971999; (TS14, RNA in situ) PMID:12971999
- Oprm1: (TS14, RT-PCR) PMID:12225873; (TS16, RT-PCR) PMID:12225873
- Or52e19b: (TS15, immunohistochemistry) PMID:26116001
- Otx1 (orthodenticle homeobox 1): (TS16, RNA in situ) PMID:1353865; (TS12, RNA in situ) PMID:10882526; 1 more
- Otx2: (TS13, RNA in situ) PMID:8555108; (TS13, RNA in situ) PMID:10409502; 31 more
- P2rx5: (TS15, RT-PCR) PMID:23271560; (TS15, western) PMID:23271560; 1 more
- Pacrg: (TS15, RNA in situ) PMID:23351225
- Pafah1b1: (TS13, knock-in reporter) PMID:13129914
- Pak1ip1: (TS15, RNA in situ) PMID:23935987
- Palld: (TS15, RT-PCR) PMID:28340616; (TS15, RNA in situ) PMID:28340616; 1 more
- Pam16: (TS16, immunohistochemistry) PMID:12704206
- Pax2: (TS11, RNA in situ) PMID:7577673; (TS14, RNA in situ) PMID:12736208; 5 more
- Pax3: (TS15, RNA in situ) PMID:19097048; (TS15, RNA in situ) PMID:41253813; 1 more
- Pax5: (TS15, RNA in situ) PMID:8951055; (TS15, RNA in situ) PMID:1283313
- Pax6: (TS15, RNA in situ) PMID:19097048; (TS15, RNA in situ) PMID:19615442; 1 more
- Pax8: (TS15, RNA in situ) PMID:1283313
- Pcbp2: (TS16, RNA in situ) PMID:12951055
- Pcbp3: (TS14, RNA in situ) PMID:12466855
- Pcsk1: (TS14, immunohistochemistry) PMID:15018810
- Pcsk1n (proprotein convertase subtilisin/kexin type 1 inhibitor): (TS14, immunohistochemistry) PMID:15018810
- Pcsk2: (TS15, RNA in situ) PMID:15939374
- Pcyt1a: (TS14, RT-PCR) PMID:34702858
- Pcyt2: (TS14, RT-PCR) PMID:34702858
- Pdgfra: (TS15, immunohistochemistry) PMID:9199674
- Pdha1: (TS15, RT-PCR) PMID:7510589
- Pdlim1: (TS15, RT-PCR) PMID:28340616
- Pdxk: (TS15, RNA in situ) PMID:12466855
- Pea15a: (TS15, RNA in situ) PMID:11401431
- Pecam1: (TS12, immunohistochemistry) PMID:10572089
- Peg3: (TS15, RNA in situ) PMID:9502736
- Pemt: (TS14, RT-PCR) PMID:34702858
- Phf6: (TS15, RNA in situ) PMID:17698420
- Pip5k1c: (TS15, western) PMID:17609388
- Pitx2: (TS12, RNA in situ) PMID:9707115; (TS12, RNA in situ) PMID:29992973; 1 more
- Plxna2: (TS13, RNA in situ) PMID:11688557; (TS15, RNA in situ) PMID:11688557
- Pou2f1: (TS15, RT-PCR) PMID:19147497; (TS13, RT-PCR) PMID:19147497
- Pou3f2: (TS15, RT-PCR) PMID:19147497; (TS13, RNA in situ) PMID:24780627; 1 more
- Pou3f3: (TS15, RT-PCR) PMID:19147497
- Pou3f4: (TS15, RNA in situ) PMID:24146773
- Pou5f1: (TS13, RT-PCR) PMID:20646110
- Ppm1g: (TS15, knock-in reporter) PMID:23723158
- Ppt1: (TS12, RNA in situ) PMID:10611498
- Prkaa1: (TS16, northern) PMID:10098881
- Prkaa2: (TS16, northern) PMID:10098881
- Prkab1: (TS16, northern) PMID:10098881
- Prkab2: (TS16, northern) PMID:10098881
- Prkag1: (TS16, northern) PMID:10098881
- Prkca: (TS15, immunohistochemistry) PMID:8922669
- Prkd1: (TS15, RNA in situ) PMID:16377259
- Prkx: (TS15, immunohistochemistry) PMID:15879576
- Prmt1: (TS15, knock-in reporter) PMID:10848611; (TS13, knock-in reporter) PMID:10848611
- Prmt2: (TS15, RNA in situ) PMID:12466855
- Prnp: (TS16, immunohistochemistry) PMID:19760599
- Prrx1: (TS11, RNA in situ) PMID:7577675
- Prss12 (serine protease 12 neurotrypsin (motopsin)): (TS14, northern) PMID:10095086
- Prtg: (TS13, RNA in situ) PMID:16881056; (TS12, RNA in situ) PMID:16881056
- Ptbp1: (TS14, knock-in reporter) PMID:21423341
- Ptch1: (TS15, RNA in situ) PMID:9858693; (TS15, RNA in situ) PMID:19732765; 6 more
- Ptch2 (patched 2): (TS13, RNA in situ) PMID:9858693; (TS15, RNA in situ) PMID:9858693
- Ptchd1: (TS14, RNA in situ) PMID:20844286; (TS15, RNA in situ) PMID:20844286
- Ptn: (TS15, immunohistochemistry) PMID:7867507
- Qki: (TS13, RNA in situ) PMID:8589716
- Rab11fip4: (TS15, RNA in situ) PMID:17089410
- Racgap1: (TS15, RNA in situ) PMID:11287179
- Rad9b: (TS15, RNA in situ) PMID:20842695; (TS13, RNA in situ) PMID:20842695
- Raet1a: (TS16, RNA in situ) PMID:8982867; (TS14, RNA in situ) PMID:8982867
- Raet1b: (TS14, RNA in situ) PMID:8982867; (TS16, RNA in situ) PMID:8982867
- Raet1c: (TS14, RNA in situ) PMID:8982867; (TS16, RNA in situ) PMID:8982867
- Rala: (TS15, RNA in situ) PMID:11025226
- Ralb: (TS15, RNA in situ) PMID:11025226
- Rara (retinoic acid receptor, alpha): (TS13, RNA in situ) PMID:10842077
- Rarb: (TS13, RNA in situ) PMID:10842077; (TS11, RNA in situ) PMID:9097025
- Rb1: (TS13, RNA in situ) PMID:9150384; (TS15, RNA in situ) PMID:9150384
- Rbm8a: (TS14, western) PMID:26094033
- Rbp1: (TS13, RNA in situ) PMID:1849812
- Rcan1: (TS16, RNA in situ) PMID:24352425
- Rcor2: (TS16, RNA in situ) PMID:11578870; (TS14, RNA in situ) PMID:11578870
- Rdh10: (TS15, RT-PCR) PMID:18399539
- Rdh5: (TS16, RNA in situ) PMID:9539749
- Reln: (TS15, RNA in situ) PMID:9337136; (TS15, RNA in situ) PMID:17045962
- Rflnb: (TS13, RT-PCR) PMID:15661651
- Rfx4: (TS13, RNA in situ) PMID:12925582
- Rgs12: (TS15, immunohistochemistry) PMID:16145674
- Rhob: (TS15, RNA in situ) PMID:10906464
- Ric8a: (TS13, immunohistochemistry) PMID:21069829
- Ric8b: (TS15, knock-in reporter) PMID:32392211
- Ripk4: (TS15, RNA in situ) PMID:12466855
- Rmst: (TS15, RNA in situ) PMID:20062813
- Rn7sk: (TS16, RT-PCR) PMID:29091296
- Robo3: (TS16, immunohistochemistry) PMID:30697732
- Rspo4: (TS13, RNA in situ) PMID:17035101
- Safb: (TS13, RNA in situ) PMID:17931718
- Sall1: (TS12, RNA in situ) PMID:11231076; (TS11, RNA in situ) PMID:11404093
- Sall2: (TS13, RNA in situ) PMID:18818376
- Sall3: (TS12, RNA in situ) PMID:8798152; (TS12, RNA in situ) PMID:11231076
- Sall4: (TS13, RNA in situ) PMID:18818376; (TS15, RNA in situ) PMID:24146773
- Sapcd2: (TS13, RNA in situ) PMID:15567712
- Sardh: (TS14, RT-PCR) PMID:34702858
- Sbf2: (TS14, RNA in situ) PMID:16750429; (TS16, RNA in situ) PMID:16750429
- Scpep1: (TS15, immunohistochemistry) PMID:16461364
- Scube3: (TS15, RNA in situ) PMID:17258941
- Sdc1: (TS16, RT-PCR) PMID:12761845
- Sdc2: (TS16, RT-PCR) PMID:12761845
- Sdc3: (TS16, RT-PCR) PMID:12761845
- Sdc4: (TS16, RT-PCR) PMID:12761845
- Sema5b: (TS16, RNA in situ) PMID:8817451
- Setd5: (TS16, western) PMID:32299058
- Sez6l: (TS15, RNA in situ) PMID:15939374
- Shh: (TS14, RNA in situ) PMID:21111815; (TS14, RNA in situ) PMID:12361972; 14 more
- Shmt1: (TS14, RT-PCR) PMID:34702858
- Shmt2: (TS14, RT-PCR) PMID:34702858
- Shroom3: (TS15, RNA in situ) PMID:14613977
- Sim2: (TS15, RNA in situ) PMID:12466855
- Six3: (TS11, RNA in situ) PMID:15201223; (TS11, RNA in situ) PMID:22186731; 10 more
- Six6: (TS13, RNA in situ) PMID:19229337; (TS15, RNA in situ) PMID:10381579
- Slc2a3: (TS14, RNA in situ) PMID:25892112; (TS16, RNA in situ) PMID:25892112
- Slit1: (TS14, RNA in situ) PMID:10433822
- Slit3: (TS15, RNA in situ) PMID:10433822; (TS13, RNA in situ) PMID:10433822
- Smad2: (TS13, immunohistochemistry) PMID:12799085
- Smarce1: (TS15, RNA in situ) PMID:24146773
- Smn1: (TS15, immunohistochemistry) PMID:19642194; (TS15, RNA in situ) PMID:19642194
- Snap47: (TS16, western) PMID:16621800
- Sorbs2 (sorbin and SH3 domain containing 2): (TS15, RT-PCR) PMID:28340616
- Sorcs3: (TS16, northern) PMID:24715575
- Sort1: (TS15, RNA in situ) PMID:10064893
- Sox2 (SRY (sex determining region Y)-box 2): (TS13, RT-PCR) PMID:19147497; (TS15, RNA in situ) PMID:12514105; 3 more
- Sox2ot: (TS15, RNA in situ) PMID:29321583
- Sox9: (TS15, RNA in situ) PMID:24146773
- Sp8: (TS13, RNA in situ) PMID:14526104
- Spink1: (TS15, knock-in reporter) PMID:18386042
- Spint2: (TS12, knock-in reporter) PMID:19592578; (TS13, knock-in reporter) PMID:19592578; 1 more
- Spry2: (TS12, RNA in situ) PMID:12736208; (TS14, RNA in situ) PMID:12736208
- Src: (TS15, RT-PCR) PMID:28340616
- Srfbp1: (TS13, RNA in situ) PMID:17931718
- Srgap3 (SLIT-ROBO Rho GTPase activating protein 3): (TS16, RNA in situ) PMID:18343202
- Srsf10: (TS15, RNA in situ) PMID:24146773
- Stip1: (TS16, immunohistochemistry) PMID:19760599
- Strap: (TS15, RNA in situ) PMID:24146773
- Sufu: (TS13, RNA in situ) PMID:11557033; (TS15, RNA in situ) PMID:11557033
- Sulf1: (TS15, RNA in situ) PMID:17593974
- Tacc1: (TS14, immunohistochemistry) PMID:16496324
- Taf1: (TS15, RNA in situ) PMID:24146773
- Tardbp: (TS15, knock-in reporter) PMID:20040602
- Tbx15: (TS15, RNA in situ) PMID:24146773
- Tcf12 (transcription factor 12): (TS14, RNA in situ) PMID:15018808
- Tcf7l2: (TS15, RNA in situ) PMID:24146773
- Terf2: (TS16, immunohistochemistry) PMID:28437249
- Tet1: (TS15, RNA in situ) PMID:28504700; (TS15, knock-in reporter) PMID:28504700
- Tet2 (tet methylcytosine dioxygenase 2): (TS15, RNA in situ) PMID:28504700
- Tet3: (TS15, RNA in situ) PMID:28504700
- Tfap2d (transcription factor AP-2, delta): (TS15, RNA in situ) PMID:12711551
- Tgfb2: (TS15, immunohistochemistry) PMID:7485998
- Thbd: (TS15, immunohistochemistry) PMID:28306049
- Thpo: (TS16, RT-PCR) PMID:20667107
- Timeless: (TS16, immunohistochemistry) PMID:12950082
- Tle5: (TS15, RNA in situ) PMID:24146773
- Tmem121: (TS15, RNA in situ) PMID:12204283
- Tmem132a (transmembrane protein 132A): (TS15, knock-in reporter) PMID:35950911; (TS13, RNA in situ) PMID:35950911; 2 more
- Tnfaip2 (tumor necrosis factor, alpha-induced protein 2): (TS15, RNA in situ) PMID:8106408
- Tph1: (TS15, RT-PCR) PMID:19181488
- Trim71: (TS15, knock-in reporter) PMID:25883935
- Tsc1 (TSC complex subunit 1): (TS15, northern) PMID:11438694
- Tsc22d1: (TS15, RNA in situ) PMID:24146773
- Tspyl2: (TS13, immunohistochemistry) PMID:12619135; (TS15, immunohistochemistry) PMID:12619135
- Tubb3: (TS13, immunohistochemistry) PMID:30390611; (TS13, immunohistochemistry) PMID:23271560; 6 more
- Uchl1: (TS15, RNA in situ) PMID:7600671
- Uncx: (TS16, RNA in situ) PMID:9286595
- Unk: (TS16, western) PMID:25737280
- Use1: (TS13, RNA in situ) PMID:16939003
- Vangl2: (TS13, RNA in situ) PMID:25038043
- Vasp: (TS15, RT-PCR) PMID:28340616
- Vegfa: (TS15, knock-in reporter) PMID:21803034
- Vps26b: (TS15, RNA in situ) PMID:16190980
- Vtn: (TS16, immunohistochemistry) PMID:19760599
- Wif1: (TS11, RNA in situ) PMID:22008794
- Wincr1: (TS15, RNA in situ) PMID:16765103
- Wnt1 (WNT family member 1): (TS14, RNA in situ) PMID:8555108; (TS15, RNA in situ) PMID:11731459; 13 more
- Wnt2b: (TS12, RNA in situ) PMID:9545553; (TS15, RNA in situ) PMID:9545553
- Wnt3a: (TS15, RNA in situ) PMID:8275860
- Wnt5a: (TS15, RNA in situ) PMID:15053977; (TS14, RNA in situ) PMID:8275860
- Wnt5b: (TS15, RNA in situ) PMID:15053977
- Wnt7a: (TS15, RNA in situ) PMID:15053977; (TS15, RNA in situ) PMID:35831952; 2 more
- Wnt7b: (TS15, RNA in situ) PMID:15053977
- Wnt8a: (TS15, RNA in situ) PMID:15053977
- Wnt8b: (TS15, RNA in situ) PMID:15053977
- Wwox: (TS13, immunohistochemistry) PMID:15026124; (TS15, immunohistochemistry) PMID:15026124
- Wwtr1 (WW domain containing transcription regulator 1): (TS15, RNA in situ) PMID:24146773
- Ybx3: (TS15, RNA in situ) PMID:24146773
- Zbtb16: (TS13, RNA in situ) PMID:7623123
- Zbtb18: (TS15, RNA in situ) PMID:24146773
- Zfp219: (TS15, RNA in situ) PMID:24146773
- Zfp335: (TS13, immunohistochemistry) PMID:23178126
- Zfp385a: (TS15, knock-in reporter) PMID:10585558; (TS15, RNA in situ) PMID:24146773
- Zfp423: (TS15, RNA in situ) PMID:15048087
- Zfp521: (TS12, RNA in situ) PMID:21326203
- Zfp592: (TS13, RNA in situ) PMID:17931718
- Zfp62: (TS13, RNA in situ) PMID:8808410
- Zic1: (TS15, RNA in situ) PMID:15895369
- Zic2 (zinc finger protein of the cerebellum 2): (TS15, RNA in situ) PMID:15895369
- Zic3: (TS15, RNA in situ) PMID:26294094
- Zic4: (TS15, RNA in situ) PMID:15895369
- Zmiz1: (TS15, RNA in situ) PMID:18053775
- Zmiz2: (TS14, RNA in situ) PMID:18053775
